Kinase: MET (MET proto-oncogene, receptor tyrosine kinase)
Organism: Homo sapiens
Source: KEA3, HIPPIE library
Content: binding partners from HIPPIE

Interacting proteins (176):
ABL2, BAG1, BCAR1, BCAR3, BLK, BTK, CASP3, CBL, CBLB, CBLC, CCND2, CD44, CDC42, CDH1, CDK4, CDK6, CDKN2B, CNR1, CRK, CRKL, CTNNB1, CTTN, DAPK3, DCN, EGF,
EGFR, EPHA2, EPN1, EPN2, ERBB3, FAS, FBXO6, FES, FGFR4, FGR, FZR1, GAB1, GAB2, GGA3, GLIS2, GLMN, GNG12, GRB14, GRB2, GRB7, HCK, HGF, HGFAC, HGS, HSH2D,
HSP90AA1, HSP90AB1, HSPA4, INPP5D, INPPL1, ITGB4, ITK, KDELR2, KDR, LAMP1, LAPTM4B, LATS2, LCK, LGALS9, LRIG1, LYN, MAP2K3, MAP2K5, MATK, MDM2, MET, MUC1, MUC20, MYC, NCK1,
NCK2, NEDD4, NF2, PASK, PCBD2, PCBP1, PDGFA, PDGFB, PDGFC, PDGFD, PIK3CB, PIK3CG, PIK3R1, PIK3R2, PIK3R3, PKM, PLCG1, PLCG2, PLG, PLXNB1, PLXNB2, PLXNB3, POLR2L, PTK6, PTPN1,
PTPN11, PTPN12, PTPN3, PTPRB, PTPRC, PTPRG, PTPRJ, PTPRK, PTPRO, RAF1, RANBP9, RASA1, RASSF1, RND1, RNF41, SCGB1D1, SCRIB, SEMA4D, SFN, SH2B1, SH2B2, SH2B3, SH2D1A, SH2D1B, SH2D2A,
SH2D3C, SH3BP2, SH3GL1, SH3GLB1, SH3KBP1, SHB, SHC1, SHC2, SHC3, SHC4, SHD, SLA2, SMC1A, SNAPIN, SNX2, SOCS1, SOCS2, SOCS3, SOCS5, SOCS6, SOS1, SP1, SPSB1, SPSB2, SPSB3,
SPSB4, SRC, STAP1, STAT3, STK11, STUB1, SYK, TEC, TERT, TNC, TNS1, TNS2, TNS3, TNS4, TP53, TXK, VAV1, VAV2, VAV3, VEGFA, VEGFB, VEGFC, VEGFD, YES1, YWHAZ,
ZAP70
